# SIAE

Organism: Homo sapiens
Source: Enrichr library BioPlex 2017
Set type: proteins that physically interact with the named protein or belong to its complex
Resource: http://bioplex.hms.harvard.edu/

Genes (30):
MANEAL, GALNS, HLA-B, MAN2B2, COL18A1, NAGLU, CNTNAP3, LAMB2, ARSB, CPE, ARSK, NDST2, NRP2, COCH, DCBLD2, TCTN1, GDF11, CTSF, POC1A, NAAA, MBTPS1, ODZ3, CEMIP2, PLTP, LNPEP,
CHSY3, TGFBR3, NPTX1, OAF, MYORG
